abnormal behavioral response to xenobiotic
Mus musculus (genes given as human orthologs), Harmonizome dataset MPO Gene-Phenotype Associations

any anomaly in the behavioral response induced by a foreign compound, such as consumption preference, induced hyperactivity or stereotypic behavior (Mammalian Phenotype Ontology, MP_0009745)

Link: http://www.informatics.jax.org/searches/Phat.cgi?id=MP:0009745
Set type: phenotype
Association: gene-phenotype associations from phenotyping studies of knockout mice
Measurement: association by various assays depending on phenotype

Genes (227):
A4GALT, ADAMTS4, ADCY5, ADGRL3, ADH7, ADORA2A, ADRA1B, ADRA1D, AIFM1, AKAP5, AKT3, ALDH2, AMPH, AP3M2, APBA1, AQP4, ARX, ATP1A1, ATP1A3, AVPR1B, BHLHE40, BLOC1S3, BSN, CACNA1A, CACNA1B,
CACNA1G, CACNA2D1, CACNA2D2, CACNB4, CALCB, CCKBR, CCL13, CCL3L3, CCR2, CCR5, CD81, CDK5R1, CHRM2, CHRM4, CHRM5, CHRNA4, CHRNA5, CHRNA7, CHRNB4, CIT, CKB, CLCN3, CLN3, CLOCK, CNR1,
CNTN2, CREB1, CRHR1, CYFIP2, CYP1A2, CYP2E1, DAO, DLG4, DLGAP3, DRD1, DRD2, DRD3, DRD4, DRD5, EFHC1, EPS8, FAAH, FAIM2, FGF14, FGF22, FGF7, FYN, FZD9, GABBR1, GABBR2,
GABRA1, GABRA2, GABRA4, GABRA5, GABRB2, GABRB3, GABRD, GABRG2, GAL, GDI1, GFAP, GLRA1, GLRA3, GNAS, GNAZ, GPR26, GPRASP1, GRIA1, GRIA3, GRIA4, GRIK2, GRIK5, GRIN1, GRK6, GRM2,
GRM5, GRM7, GSTM5, HCN2, HCRTR1, HIPK2, HLTF, HOMER1, HOMER2, HTR1A, HTR2C, HTR4, HTR6, HTR7, IL6, IMPA1, JUN, KCNA1, KCNA2, KCNC2, KCNH3, KCNJ6, KCNK2, KCNQ2, KIT,
KLK8, LGI1, LHX6, LMO4, LRRK2, LYST, MAPK10, MAPT, MC2R, MCHR1, MECP2, MGLL, MT3, NACC1, NEUROD2, NIPBL, NOS1, NOS2, NPAS3, NPY, NPY1R, NPY2R, NR1I2, NR4A2, NR4A3,
NRP2, OPRD1, OPRK1, OPRL1, OPRM1, P2RX6, PANX1, PARK7, PCMT1, PDE11A, PDE8A, PDLIM5, PDYN, PENK, PER2, PLAT, PLAUR, PLCB1, PLCL1, PNOC, POMC, POR, PPP1R14C, PPP1R1B, PPP1R9A,
PPP1R9B, PRICKLE2, PRKAR2B, PRKCG, PRKN, PRLHR, PTGS2, PTPRO, RGS4, RPS6KA5, RYR1, RYR2, S100A10, SCN1A, SCN2B, SCN8A, SERPINA6, SERPINE2, SEZ6, SH3KBP1, SLC10A4, SLC12A5, SLC12A6, SLC17A8, SLC18A2,
SLC18A3, SLC1A2, SLC1A3, SLC29A1, SLC4A10, SLC4A3, SLC6A1, SLC6A11, SLC6A2, SLC6A4, SLC7A8, SLC9A6, SLITRK5, SOD1, STAM, SYNGAP1, SZT2, TAAR1, TACR1, TAMALIN, TAOK2, TRIM3, TRPC5, TRPV1, UNC79,
UPP1, WFS1
